pantetheine-phosphate adenylyltransferase activity
Saccharomyces cerevisiae S288C, Gene Ontology annotations

Catalysis of the reaction: ATP + pantetheine 4'-phosphate = 3'-dephospho-CoA + diphosphate.

Identifier: GO:0004595
Synonyms: ATP:pantetheine-phosphate adenylyltransferase activity; phosphopantetheine adenylyltransferase activity
Parent terms: is a adenylyltransferase activity
Aspect: molecular function
Evidence codes: IEA electronic annotation; ISS sequence or structural similarity; NAS non-traceable author statement; RCA reviewed computational analysis

Genes annotated directly (1):
- CAB4 (putative pantetheine-phosphate adenylyltransferase): enables, IEA; RCA (part of coenzyme A biosynthetic process; occurs in cytosol; has input hydron; has input ATP(4-); has input D-pantetheine 4'-phosphate(2-)); ISS PMID:11923312

Complexes and other annotated entities (1):
- Coenzyme A-synthesizing protein complex: enables, NAS PMID:19266201
